GO term: phosphoenolpyruvate transmembrane transporter activity
Species: Aspergillus nidulans FGSC A4
Database: Gene Ontology annotations
Description: Enables the transfer of a phosphoenolpyruvate from one side of a membrane to the other.
Identifier: GO:0089721
Parent terms: is a monocarboxylic acid transmembrane transporter activity; is a organophosphate ester transmembrane transporter activity
Aspect: molecular function
Evidence codes: IBA biological aspect of ancestor; IEA electronic annotation

Genes annotated directly (1):
- ANIA_04287 (putative ER to Golgi transport protein (Sly41)): enables, IBA; IEA
